Organism: Danio rerio
Source: FishEnrichr library Phenotype GeneRIF Predicted zscore
Set type: genes predicted for the term from their co-expression with genes already linked to it

Genes (66):
- actn3a (actinin alpha 3a)
- appa (amyloid beta precursor protein a)
- atp1a2a (ATPase Na+/K+ transporting subunit alpha 2a)
- atp6v1aa (ATPase H+ transporting V1 subunit Aa)
- bhlhe22 (basic helix-loop-helix family, member e22)
- cacna1ab (calcium voltage-gated channel subunit alpha1 Ab)
- calcr (calcitonin receptor)
- cc2d2a (coiled-coil and C2 domain containing 2A)
- chrna6 (cholinergic receptor, nicotinic, alpha 6)
- chrnd (cholinergic receptor nicotinic delta subunit)
- clstn1 (calsyntenin 1)
- crb1 (crumbs cell polarity complex component 1)
- dcbld2 (discoidin, CUB and LCCL domain containing 2)
- dmxl2 (Dmx like 2)
- dpysl3 (dihydropyrimidinase like 3)
- draxina (dorsal inhibitory axon guidance protein a)
- dyrk1b (dual specificity tyrosine phosphorylation regulated kinase 1B)
- elovl4b (ELOVL fatty acid elongase 4b)
- eno2 (enolase 2)
- fez1 (fasciculation and elongation protein zeta 1 (zygin I))
- gas7a (growth arrest specific 7a)
- gja2 (gap junction protein, alpha 2)
- gja9b (gap junction protein alpha 9b)
- gjd2b (gap junction protein delta 2b)
- glra1 (glycine receptor, alpha 1)
- gnb1a (G protein subunit beta 1a)
- gnb5b (G protein subunit beta 5b)
- gon4lb (gon-4 like b)
- itgb8 (integrin subunit beta 8)
- jag2b (jagged canonical Notch ligand 2b)
- kif1b (kinesin family member 1B)
- klf8 (KLF transcription factor 8)
- kmt2a (lysine methyltransferase 2A)
- macf1a (microtubule actin crosslinking factor 1a)
- mef2ca (myocyte enhancer factor 2ca)
- mybpc2b (myosin binding protein Cb)
- myh10 (myosin, heavy chain 10, non-muscle)
- myhz2 (myosin, heavy polypeptide 2, fast muscle specific)
- mylpfa (myosin light chain, phosphorylatable, fast skeletal muscle a)
- myo18aa (myosin XVIIIAa)
- ncor2 (nuclear receptor corepressor 2)
- ndrg4 (NDRG family member 4)
- opn1lw2 (opsin 1 (cone pigments), long-wave-sensitive, 2)
- opn1sw2 (opsin 1 (cone pigments), short-wave-sensitive 2)
- opn4.1 (opsin 4.1)
- pcdh1g18 (protocadherin 1 gamma 18)
- raf1a (Raf-1 proto-oncogene, serine/threonine kinase a)
- rapsn (receptor-associated protein of the synapse, 43kD)
- rbp3 (retinol binding protein 3)
- robo2 (roundabout, axon guidance receptor, homolog 2 (Drosophila))
- scn8aa (sodium channel, voltage gated, type VIII, alpha subunit a)
- sema6d (semaphorin 6D)
- shox (shox homeobox)
- six7 (SIX homeobox 7)
- slc17a7a (solute carrier family 17 member 7a)
- slc6a5 (solute carrier family 6 member 5)
- smyd1a (SET and MYND domain containing 1a)
- smyhc1 (slow myosin heavy chain 1)
- stac3 (SH3 and cysteine rich domain 3)
- tet3 (tet methylcytosine dioxygenase 3)
- thrb (thyroid hormone receptor beta)
- tnni2a.4 (troponin I type 2a (skeletal, fast), tandem duplicate 4)
- unc119a1 (unc-119 lipid binding chaperone a1)
- vamp2 (vesicle-associated membrane protein 2)
- zbtb4 (zinc finger and BTB domain containing 4)
- znf219 (zinc finger protein 219)

Set: hindbrain nucleus
